Organism: Homo sapiens
Source: Human Phenotype Ontology gene annotations

Genes with this phenotype in their diseases (78):
- AGGF1 (angiogenic factor with G-patch and FHA domains 1): Capillary-lymphatic-venous malformation with segmental distribution (ORPHA:90308, very frequent)
- AKT1 (AKT serine/threonine kinase 1): Proteus syndrome (OMIM:176920)
- ANTXR1 (ANTXR cell adhesion molecule 1): GAPO syndrome (ORPHA:2067, occasional)
- APC2 (APC regulator of Wnt signaling pathway 2): Sotos syndrome (ORPHA:821, very rare)
- ARID1B (AT-rich interaction domain 1B): Coffin-Siris syndrome 1 (OMIM:135900, 1/9)
- BMPR1A (bone morphogenetic protein receptor type 1A): Juvenile polyposis of infancy (ORPHA:79076, frequent)
- CALR (calreticulin): Primary myelofibrosis (ORPHA:824, very rare)
- CCM2 (CCM2 scaffold protein): Familial cerebral cavernous malformation (ORPHA:221061, frequent)
- CDON (cell adhesion associated, oncogene regulated): Microform holoprosencephaly (ORPHA:280200, occasional)
- CILK1 (ciliogenesis associated kinase 1): Cranioectodermal dysplasia 6 (OMIM:621337, 2/2)
- CLPB (ClpB family mitochondrial disaggregase): Autosomal dominant severe congenital neutropenia (ORPHA:486, occasional)
- CPLX1 (complexin 1): Wolf-Hirschhorn syndrome (ORPHA:280, frequent); Wolf-Hirschhorn syndrome (OMIM:194190, frequent)
- CRELD1 (CRELD disulfide isomerase 1): Jeffries-Lakhani neurodevelopmental syndrome (OMIM:620771, 1/18)
- CRIPTO (cripto, EGF-CFC family member): Microform holoprosencephaly (ORPHA:280200, occasional)
- CTBP1 (C-terminal binding protein 1): Wolf-Hirschhorn syndrome (ORPHA:280, frequent); Wolf-Hirschhorn syndrome (OMIM:194190, frequent)
- CTSA (cathepsin A): galactosialidosis (OMIM:256540)
- CYP26C1 (cytochrome P450 family 26 subfamily C member 1): Focal facial dermal dysplasia type IV (ORPHA:398189, frequent)
- DISP1 (dispatched RND transporter family member 1): Microform holoprosencephaly (ORPHA:280200, occasional)
- DLL1 (delta like canonical Notch ligand 1): Microform holoprosencephaly (ORPHA:280200, occasional)
- DPM1 (dolichyl-phosphate mannosyltransferase subunit 1, catalytic): congenital disorder of glycosylation type 1E (OMIM:608799)
- ELANE (elastase, neutrophil expressed): Autosomal dominant severe congenital neutropenia (ORPHA:486, occasional)
- FBXO22 (F-box protein 22): Tayoun-Maawali syndrome (OMIM:621184, 1/15)
- FBXO28 (F-box protein 28): developmental and epileptic encephalopathy 100 (OMIM:619777, 1/1)
- FGF8 (fibroblast growth factor 8): Microform holoprosencephaly (ORPHA:280200, occasional)
- FGFR1 (fibroblast growth factor receptor 1): Microform holoprosencephaly (ORPHA:280200, occasional)
- FGFRL1 (fibroblast growth factor receptor like 1): Wolf-Hirschhorn syndrome (OMIM:194190, frequent)
- FLT4 (fms related receptor tyrosine kinase 4): lymphatic malformation 1 (OMIM:153100)
- FOXH1 (forkhead box H1): Microform holoprosencephaly (ORPHA:280200, occasional)
- GAS1 (growth arrest specific 1): Microform holoprosencephaly (ORPHA:280200, occasional)
- GFI1 (growth factor independent 1 transcriptional repressor): Autosomal dominant severe congenital neutropenia (ORPHA:486, occasional)
- GLI2 (GLI family zinc finger 2): Microform holoprosencephaly (ORPHA:280200, occasional)
- GPC6 (glypican 6): autosomal recessive omodysplasia (OMIM:258315)
- H4C5 (H4 clustered histone 5): Tessadori-Van Haaften neurodevelopmental syndrome 3 (OMIM:619950, 1/17)
- HRAS (HRas proto-oncogene, GTPase): linear nevus sebaceous syndrome (OMIM:163200); Phakomatosis pigmentokeratotica (ORPHA:2874, very rare)
- IDH1 (isocitrate dehydrogenase (NADP(+)) 1): Ollier disease (ORPHA:296, very frequent)
- IDH2 (isocitrate dehydrogenase (NADP(+)) 2): Ollier disease (ORPHA:296, very frequent)
- JAK2 (Janus kinase 2): Primary myelofibrosis (ORPHA:824, very rare)
- KDM6B (lysine demethylase 6B): neurodevelopmental disorder with coarse facies and mild distal skeletal abnormalities (OMIM:618505, 1/12)
- KIF1B (kinesin family member 1B): pheochromocytoma (OMIM:171300)
- KRAS (KRas proto-oncogene, GTPase): linear nevus sebaceous syndrome (OMIM:163200)
- KRIT1 (KRIT1 ankyrin repeat containing): Familial cerebral cavernous malformation (ORPHA:221061, frequent)
- LETM1 (leucine zipper and EF-hand containing transmembrane protein 1): Wolf-Hirschhorn syndrome (ORPHA:280, frequent); Wolf-Hirschhorn syndrome (OMIM:194190, frequent)
- MAP2K2 (mitogen-activated protein kinase kinase 2): cardiofaciocutaneous syndrome 4 (OMIM:615280, 2/9)
- MAX (MYC associated transcriptional regulator X): pheochromocytoma (OMIM:171300)
- MPL (MPL proto-oncogene, thrombopoietin receptor): Primary myelofibrosis (ORPHA:824, very rare)
- MSL3 (MSL complex subunit 3): Basilicata-Akhtar syndrome (OMIM:301032, 2/16)
- MTOR (mechanistic target of rapamycin kinase): Macrocephaly-intellectual disability-neurodevelopmental disorder-small thorax syndrome (ORPHA:457485, occasional)
- NELFA (negative elongation factor complex member A): Wolf-Hirschhorn syndrome (ORPHA:280, frequent)
- NF1 (neurofibromin 1): Neurofibromatosis type 1 due to NF1 mutation or intragenic deletion (ORPHA:363700, very rare)
- NODAL (nodal growth differentiation factor): Microform holoprosencephaly (ORPHA:280200, occasional)
- NRAS (NRAS proto-oncogene, GTPase): linear nevus sebaceous syndrome (OMIM:163200)
- NSD1 (nuclear receptor binding SET domain protein 1): Sotos syndrome (ORPHA:821, very rare)
- NSD2 (nuclear receptor binding SET domain protein 2): Wolf-Hirschhorn syndrome (ORPHA:280, frequent); Wolf-Hirschhorn syndrome (OMIM:194190, frequent)
- PDCD10 (programmed cell death 10): Familial cerebral cavernous malformation (ORPHA:221061, frequent)
- PIGG (phosphatidylinositol glycan anchor biosynthesis class G (EMM blood group)): Wolf-Hirschhorn syndrome (ORPHA:280, frequent)
- PIK3CA (phosphatidylinositol-4,5-bisphosphate 3-kinase catalytic subunit alpha): Familial cerebral cavernous malformation (ORPHA:221061, frequent); Capillary-lymphatic-venous malformation with segmental distribution (ORPHA:90308, very frequent)
- PPP2R5C (protein phosphatase 2 regulatory subunit B'gamma): Houge-Janssens syndrome 4 (OMIM:621185, 1/1)
- PTCH1 (patched 1): Microform holoprosencephaly (ORPHA:280200, occasional)
- PTEN (phosphatase and tensin homolog): Proteus-like syndrome (ORPHA:2969, very frequent); Juvenile polyposis of infancy (ORPHA:79076, frequent)
- PTH1R (parathyroid hormone 1 receptor): Ollier disease (ORPHA:296, very frequent)
- RET (ret proto-oncogene): pheochromocytoma (OMIM:171300)
- SEC23B (SEC23 homolog B, COPII component): Cowden syndrome 7 (OMIM:616858)
- SHH (sonic hedgehog signaling molecule): Microform holoprosencephaly (ORPHA:280200, occasional)
- SHOC2 (SHOC2 leucine rich repeat scaffold protein): Noonan syndrome-like disorder with loose anagen hair 1 (OMIM:607721, 2/5)
- SIX3 (SIX homeobox 3): Microform holoprosencephaly (ORPHA:280200, occasional)
- SPEN (spen family transcriptional repressor): Radio-Tartaglia syndrome (OMIM:619312, 4/32)
- SPOUT1 (SPOUT domain containing methyltransferase 1): neurodevelopmental disorder with poor growth, seizures, and brain abnormalities (OMIM:621154, 1/1)
- SRP19 (signal recognition particle 19): Autosomal dominant severe congenital neutropenia (ORPHA:486, occasional)
- SUFU (SUFU negative regulator of hedgehog signaling): Microform holoprosencephaly (ORPHA:280200, occasional)
- TCIRG1 (T cell immune regulator 1, ATPase H+ transporting V0 subunit a3): Autosomal dominant severe congenital neutropenia (ORPHA:486, occasional)
- TET2 (tet methylcytosine dioxygenase 2): Primary myelofibrosis (ORPHA:824, very rare)
- TFAP2A (transcription factor AP-2 alpha): Branchio-oculo-facial syndrome (ORPHA:1297, very frequent)
- TGIF1 (TGFB induced factor homeobox 1): Microform holoprosencephaly (ORPHA:280200, occasional)
- THSD1 (thrombospondin type 1 domain containing 1): lymphatic malformation 13 (OMIM:620244, 4/5)
- TMEM127 (transmembrane protein 127): pheochromocytoma (OMIM:171300)
- VHL (von Hippel-Lindau tumor suppressor): Chuvash polycythemia (OMIM:263400); pheochromocytoma (OMIM:171300)
- WHCR (Wolf-Hirschhorn syndrome): Wolf-Hirschhorn syndrome (OMIM:194190, frequent)
- ZIC2 (Zic family zinc finger 2): Microform holoprosencephaly (ORPHA:280200, occasional)

Further genes annotated to more specific terms (79):
- ACVRL1 (activin A receptor like type 1)
- ARL6IP6 (ARF like GTPase 6 interacting protein 6)
- ASXL1 (ASXL transcriptional regulator 1)
- ATP2B1 (ATPase plasma membrane Ca2+ transporting 1)
- ATP6V1B2 (ATPase H+ transporting V1 subunit B2)
- BIN1 (bridging integrator 1)
- BRAF (B-Raf proto-oncogene, serine/threonine kinase)
- CAPNS1 (calpain small subunit 1)
- CCDC22 (CCC complex scaffolding subunit CCDC22)
- CCND1 (cyclin D1)
- CD96 (CD96 molecule)
- COQ6 (coenzyme Q6, monooxygenase)
- CREBBP (CREB binding lysine acetyltransferase)
- DHCR7 (7-dehydrocholesterol reductase)
- DIS3L2 (DIS3 like 3'-5' exoribonuclease 2)
- DLST (dihydrolipoamide S-succinyltransferase)
- DNM2 (dynamin 2)
- DPYSL5 (dihydropyrimidinase like 5)
- DVL1 (dishevelled segment polarity protein 1)
- DVL3 (dishevelled segment polarity protein 3)
- EIF2AK4 (eukaryotic translation initiation factor 2 alpha kinase 4)
- ENG (endoglin)
- EP300 (EP300 lysine acetyltransferase)
- ESCO2 (establishment of sister chromatid cohesion N-acetyltransferase 2)
- EXTL3 (exostosin like glycosyltransferase 3)
- FGFR2 (fibroblast growth factor receptor 2)
- FH (fumarate hydratase)
- FZD2 (frizzled class receptor 2)
- GDF2 (growth differentiation factor 2)
- GLI3 (GLI family zinc finger 3)
- GNA11 (G protein subunit alpha 11)
- GNA14 (G protein subunit alpha 14)
- GNAQ (G protein subunit alpha q)
- GNPTAB (N-acetylglucosamine-1-phosphate transferase subunits alpha and beta)
- HOXD13 (homeobox D13)
- HS2ST1 (heparan sulfate 2-O-sulfotransferase 1)
- KDR (kinase insert domain receptor)
- KLHL20 (kelch like family member 20)
- LGI1 (leucine rich glioma inactivated 1)
- LZTR1 (leucine zipper like post translational regulator 1)
- MAP2K1 (mitogen-activated protein kinase kinase 1)
- MAP3K3 (mitogen-activated protein kinase kinase kinase 3)
- MDH2 (malate dehydrogenase 2)
- MED16 (mediator complex subunit 16)
- MGAT2 (alpha-1,6-mannosyl-glycoprotein 2-beta-N-acetylglucosaminyltransferase)
- MTMR14 (myotubularin related protein 14)
- MYF6 (myogenic factor 6)
- NF2 (NF2, moesin-ezrin-radixin like (MERLIN) tumor suppressor)
- NOTCH1 (notch receptor 1)
- POR (cytochrome p450 oxidoreductase)
- PPP1CB (protein phosphatase 1 catalytic subunit beta)
- PTBP1 (polypyrimidine tract binding protein 1)
- PUF60 (poly(U) binding splicing factor 60)
- RASA1 (RAS p21 protein activator 1)
- RBM8A (RNA binding motif protein 8A)
- RECQL4 (RecQ like helicase 4)
- RNU4-2 (RNA, U4 small nuclear 2)
- RRAS2 (RAS related 2)
- RYR1 (ryanodine receptor 1)
- SDHA (succinate dehydrogenase complex flavoprotein subunit A)
- SDHAF2 (succinate dehydrogenase complex assembly factor 2)
- SDHB (succinate dehydrogenase complex iron sulfur subunit B)
- SDHC (succinate dehydrogenase complex subunit C)
- SDHD (succinate dehydrogenase complex subunit D)
- SEC23A (SEC23 homolog A, COPII component)
- SETBP1 (SET binding protein 1)
- SLC25A11 (solute carrier family 25 member 11)
- SLC26A2 (solute carrier family 26 member 2)
- SMAD4 (SMAD family member 4)
- SMARCB1 (SWI/SNF related BAF chromatin remodeling complex subunit B1)
- SRD5A3 (steroid 5 alpha-reductase 3)
- STAC3 (SH3 and cysteine rich domain 3)
- TBC1D24 (TBC1 domain family member 24)
- TBX2 (T-box transcription factor 2)
- TEK (TEK receptor tyrosine kinase)
- TRPM3 (transient receptor potential cation channel subfamily M member 3)
- VPS35L (VPS35 endosomal protein sorting factor like)
- WASHC5 (WASH complex subunit 5)
- WNT5A (Wnt family member 5A)

Phenotype: Hemangioma
A hemangioma is a benign tumor characterized by blood-filled spaces lined by benign endothelial cells. A hemangioma characterized by large endothelial spaces (caverns) is called a cavernous hemangioma (in contrast to a hemangioma with small endothelial spaces, which is called capillary hemangioma).
Identifier: HP:0001028
Synonyms: Strawberry mark
Parent terms: is a Vascular neoplasm
Child terms with annotated genes: Facial hemangioma (22); Cavernous hemangioma (27); Glabellar hemangioma (5); Capillary hemangioma (39); Hemangiomatosis (21); Choroidal hemangioma (5); Retinal capillary hemangioma (16); Arachnoid hemangiomatosis (16); Hemangioma of the lip (1); Visceral hemangioma (5); Lumbosacral hemangioma (4)
